Organism: Homo sapiens
Source: DIANA-TarBase v9

Targets supported by HITS-CLIP (146):
ABITRAM, ADCY1, ADCY2, AK4, AMOTL2, ANK3, ARFGEF2, ARHGAP35, ARMCX5-GPRASP2, ASAP2, ATP11B, ATRNL1, BACH1, CAMK1D, CARD19, CCND2, CCNT2, CD53, CEP350, CHL1, CNTN3, CNTN4, COMMD8, CPD, CREBBP,
CTR9, CTTNBP2, CX3CR1, CYP2U1, DDAH1, DDX6, DENND11, DEPDC5, DIS3, DLG1, DPYSL2, DYRK1A, EEA1, ELAPOR2, EML4, EP300, ERBB4, ESCO1, ETFDH, FGF14, FGFR2, FRY, GABRA1, GNAO1, GOLGA5,
GP2, GPR155, GPR158, GPR21, GPRASP3, HECTD3, HPF1, HTT, INTU, JUN, KCTD12, KDM3A, KDM3B, KDM5A, KHDRBS3, KLHL27, LIN7A, LNPEP, LPGAT1, LRP6, MAP1A, MAP1B, MAP2K4, MAP3K1, MAPRE2,
MCTP1, MED13L, MLLT10, MN1, MSL2, MYO9A, NCAM2, NDST1, NECAP1, NEMF, NFIL3, NIPA1, NOVA1, NRIP1, NTNG1, NUP133, PCDH17, PCLO, PCSK1, PDCD7, PLEKHG1, POU3F1, PPM1H, PPP1R12A, PPP1R16B,
PPP1R9B, PRICKLE1, PRKAR2B, PRPF39, PTPN1, PUM2, PURA, PURB, RNF111, RSF1, SALL1, SENP7, SFSWAP, SLC6A15, SMARCAD1, SNAP91, SORT1, SRGAP3, ST8SIA3, STK39, SUSD6, SYT1, SYTL2, TACC1, TBC1D15,
TBK1, TBR1, TCF7L2, TEK, TIMP3, TLE4, TYRO3, UBE2Q1, UBR3, UBXN7, UGCG, UHMK1, VWF, YTHDC1, ZC3H7B, ZDHHC17, ZFHX4, ZKSCAN1, ZMIZ1, ZNF106, ZNF746

Targets supported by HITS-CLIP, sRNA-Seq (43):
AGFG1, ARF3, CAPRIN1, CCT7, CNOT1, COL12A1, COX7A2, CPSF7, DAD1, DYNC1I2, FKBP4, FUBP1, GORASP2, H3-3B, HNRNPDL, ITPRID2, KCMF1, LARP4, MCM7, MYO1E, NHP2, NIPSNAP2, OSTC, PCM1, PDCD6IP,
PIEZO1, PIGS, PKM, PPIP5K2, PPP3CA, PRKCSH, PTPN11, SEC24C, SYNCRIP, TNFAIP1, TRA2B, TRIM28, TSC22D1, TVP23B, UBE2G1, UBE2Z, UGP2, USP1

microRNA: hsa-miR-1185-1-3p
